Organism: Homo sapiens
Source: GenCC gene-disease validity submissions

Genes (1):
- MC3R (melanocortin 3 receptor): limited (unknown, Labcorp Genetics (formerly Invitae)) PMID:11889220 PMID:17639020; limited (autosomal dominant, PanelApp Australia)

Disease: body mass index quantitative trait locus 9
Identifier: MONDO:0044272
